Cul3-RING ubiquitin ligase complex
Homo sapiens, Enrichr library Jensen COMPARTMENTS

Set type: proteins located in a subcellular compartment
Resource: http://compartments.jensenlab.org/

Genes (64):
- BACH1 (BTB domain and CNC homolog 1)
- BACH2 (BACH transcriptional regulator 2)
- BTBD18 (BTB domain containing 18)
- CCIN (calicin)
- CUL3 (cullin 3)
- ENC1 (ectodermal-neural cortex 1)
- GAN (gigaxonin)
- GLMN (glomulin)
- KBTBD11 (kelch repeat and BTB domain containing 11)
- KBTBD12 (kelch repeat and BTB domain containing 12)
- KBTBD13 (kelch repeat and BTB domain containing 13)
- KBTBD2 (kelch repeat and BTB domain containing 2)
- KBTBD3 (kelch repeat and BTB domain containing 3)
- KBTBD6 (kelch repeat and BTB domain containing 6)
- KBTBD8 (kelch repeat and BTB domain containing 8)
- KCTD10 (potassium channel tetramerization domain containing 10)
- KCTD13 (potassium channel tetramerization domain containing 13)
- KCTD17 (potassium channel tetramerization domain containing 17)
- KCTD2 (potassium channel tetramerization domain containing 2)
- KCTD5 (potassium channel tetramerization domain containing 5)
- KEAP1 (kelch like ECH associated protein 1)
- KLHDC7A (kelch domain containing 7A)
- KLHDC7B (kelch domain containing 7B)
- KLHDC8A (kelch domain containing 8A)
- KLHL1 (kelch like family member 1)
- KLHL10 (kelch like family member 10)
- KLHL12 (kelch like family member 12)
- KLHL13 (kelch like family member 13)
- KLHL14 (kelch like family member 14)
- KLHL15 (kelch like family member 15)
- KLHL17 (kelch like family member 17)
- KLHL18 (kelch like family member 18)
- KLHL2 (kelch like family member 2)
- KLHL20 (kelch like family member 20)
- KLHL21 (kelch like family member 21)
- KLHL22 (kelch like family member 22)
- KLHL23 (kelch like family member 23)
- KLHL24 (kelch like family member 24)
- KLHL25 (kelch like family member 25)
- KLHL26 (kelch like family member 26)
- KLHL27 (kelch like family member 27)
- KLHL28 (kelch like family member 28)
- KLHL29 (kelch like family member 29)
- KLHL3 (kelch like family member 3)
- KLHL30 (kelch like family member 30)
- KLHL31 (kelch like family member 31)
- KLHL32 (kelch like family member 32)
- KLHL33 (kelch like family member 33)
- KLHL34 (kelch like family member 34)
- KLHL36 (kelch like family member 36)
- KLHL38 (kelch like family member 38)
- KLHL4 (kelch like family member 4)
- KLHL40 (kelch like family member 40)
- KLHL41 (kelch like family member 41)
- KLHL42 (kelch like family member 42)
- KLHL5 (kelch like family member 5)
- KLHL7 (kelch like family member 7)
- KLHL8 (kelch like family member 8)
- KLHL9 (kelch like family member 9)
- RBX1 (ring-box 1)
- RNF7 (ring finger protein 7)
- SPOP (speckle type BTB/POZ protein)
- SPOPL (speckle type BTB/POZ protein like)
- TNFAIP1 (TNF alpha induced protein 1)
